membranebound
Homo sapiens, Harmonizome dataset GeneRIF Biological Term Annotations

Set type: biological term
Association: gene-biological term associations from literature-supported statements describing functions of genes
Measurement: association by literature curation

Genes (190):
ACE, ACHE, ADCY7, AIMP1, AKAP12, AMFR, ANTXR1, ANXA2, APOBEC3G, APP, APRT, ARF1, ATP5F1B, ATP5PF, BAX, BID, C9, CA2, CA4, CA9, CASP8, CASR, CD14, CD160, CD40LG,
CD44, CD59, CLEC11A, CNGA3, COL23A1, COMT, CPM, CSF1, CTNNB1, CX3CL1, CX3CR1, CXCL16, CXCR2, CYB5R3, CYBA, CYBB, DCTN1, DPEP3, EEF1A2, EGFR, EPB41, ERBB2, ERBB3, ERBB4, ESR1,
F10, F2, F2RL1, F3, F5, F7, F8, FADD, FAS, FASLG, FCMR, FURIN, GCSAM, GNB5, HAMP, HBEGF, HLA-A, HLA-E, HLA-G, HMGCR, HRAS, HSPA1A, HSPA5, HSPA9, IAPP,
ICAM4, IFNG, IGHA1, IL10, IL13, IL15, IL1RAP, IL22, IL33, IL33R, IL6ST, INSIG1, ITGA2, ITGA2B, ITGB1, ITGB3, ITPRID2, KIR2DL4, KIT, KITLG, KLRK1, LNPEP, LRP1, LRRC4C, LTBR,
LVRN, MAOA, MAOB, MAPK1, MAPK3, MAVS, MBTPS2, MELTF, MERTK, MICA, MKI67, MMP14, MMP2, MMP8, MMP9, MRC2, MSLN, MTCH2, MUC1, MUC17, MUC2, MUC4, MYRF, NEDD9, NOXA1,
NOXO1, NRG1, NRP1, NRP2, NYX, P2RX7, PAPPA, PCSK7, PCSK9, PDE4D, PDIA6, PDPN, PEX5, PKD1, PKHD1, PLA2G1B, PROCR, PROS1, PRTN3, PTGIS, PTK2B, PTPN1, RGS7, RGS7BP, RHBDL2,
RHO, RHOG, RIPK1, SDC1, SELP, SEMA3A, SEMA3C, SLC16A7, SNCA, SPINT1, SPP1, SRC, STK38, STOM, SUSD4, TFPI, TFRC, TGFB1, THBD, TIMP2, TIMP3, TLR3, TMPRSS6, TNF, TNFRSF14,
TNFRSF1A, TNFRSF1B, TNFRSF4, TNFRSF6B, TNFRSF8, TNFRSF9, TNFSF10, TNFSF13B, TNFSF15, TOLLIP, TRAF3, TRPV1, TUB, VEGFA, VKORC1
